Organism: Homo sapiens
Source: Gene Ontology annotations
Aspect: cellular component
Evidence codes: IDA direct assay; IEA electronic annotation; ISS sequence or structural similarity

Genes annotated directly (3):
- GRIN1: part of, IDA PMID:38598639; ISS
- GRIN3A: part of, IDA PMID:38598639
- GRIN3B: part of, ISS; IEA

Further genes annotated to more specific terms (43):
GRIN2A, GRIN2B, CACNG4, GRIK2, GRIA1, GRIK1, HTR3D, CACNG7, SHISA8, GRIN2C, GRIA4, EPS8, NRN1, GRIK4, CACNG2, GRIN2D, CNIH2, CNIH3, SHISA6, SHISA9, VWC2L, CACNG8, OLFM3, HTR3B, SACM1L,
VWC2, GRIK5, GRIA3, OLFM2, DLG4, GRIK3, GRID1, PTK2B, GRIA2, GRID2, HTR3E, CPT1C, ABHD12, ABHD6, HTR3A, CACNG3, HTR3C, CACNG5

GO term: neurotransmitter receptor complex
Any protein complex that is capable of functioning as a neurotransmitter receptor.
Identifier: GO:0098878
Parent terms: is a plasma membrane signaling receptor complex
Child terms with annotated genes: ionotropic glutamate receptor complex (41); serotonin-activated cation-selective channel complex (5)
